Cell type: Regulatory T(Treg) cell, Thymus
Species: Mus musculus
Database: CellMarker 2.0
Cell Ontology: CL:0000815
Papers: Developmental and cellular age direct conversion of CD4+ T cells into RORγ+ or Helios+ colon Treg cells. The Journal of experimental medicine 2019 (PMID 31685531) | An Integrated Epigenomic and Transcriptomic Map of Mouse and Human αβ T Cell Development. Immunity 2020 (PMID 33242395)
Tissue: Thymus
Condition: normal

Marker genes (3):
- Ikzf2 (IKAROS family zinc finger 2): reported as Helios; experiment (PMID 31685531)
- Tnfrsf18 (tumor necrosis factor receptor superfamily, member 18): experiment (PMID 33242395)
- Tnfrsf4 (tumor necrosis factor receptor superfamily, member 4): experiment (PMID 33242395)
